Organism: Homo sapiens
Source: HGNC gene groups

Members (2):
- GRID1
- GRID2

Gene group: Glutamate ionotropic receptor delta type subunits (GRID)
Identifier: HGNC group 1202
Parent terms: subgroup of Glutamate ionotropic receptors (GRI)
